# structural constituent of cytoskeleton

Organism: Candida tropicalis MYA-3404
Source: Gene Ontology annotations
Aspect: molecular function
Evidence codes: IEA electronic annotation

The action of a molecule that contributes to the structural integrity of a cytoskeletal structure.

Genes annotated directly (2):
- TUB1 (alpha-tubulin): enables, IEA
- TUB2 (beta-1 tubulin): enables, IEA

Identifier: GO:0005200
Parent terms: is a structural molecule activity
